Organism: Homo sapiens
Source: Probes & Drugs

Targets (37):
- TDP1 (tyrosyl-DNA phosphodiesterase 1): biochemical pActivity 5.0
- SCN3A (sodium voltage-gated channel alpha subunit 3): inhibitor
- LEF: biochemical pActivity 4.6
- TSHR (thyroid stimulating hormone receptor): biochemical pActivity 6.5
- SCN11A (sodium voltage-gated channel alpha subunit 11): inhibitor
- LMNA (lamin A/C): biochemical pActivity 4.9
- SIGMAR1 (sigma receptor chaperone 1): agonist; biochemical pActivity 7.3; drug target
- SLC6A3 (solute carrier family 6 member 3): biochemical pActivity 5.51
- SCN1A (sodium voltage-gated channel alpha subunit 1): inhibitor
- CYP3A4 (cytochrome P450 family 3 subfamily A member 4): biochemical pActivity 5.0
- PMP22 (peripheral myelin protein 22): biochemical pActivity 4.07
- SCN9A (sodium voltage-gated channel alpha subunit 9): inhibitor
- KCNH2 (potassium voltage-gated channel subfamily H member 2): inhibitor
- SCN5A (sodium voltage-gated channel alpha subunit 5): inhibitor
- SCN7A (sodium voltage-gated channel alpha subunit 7): inhibitor
- NFKB1 (nuclear factor kappa B subunit 1): biochemical pActivity 6.85
- OPRM1 (opioid receptor mu 1): antagonist
- TMEM97 (transmembrane protein 97): biochemical pActivity 5.71
- SCN10A (sodium voltage-gated channel alpha subunit 10): inhibitor
- FFP: biochemical pActivity 4.19
- THRB (thyroid hormone receptor beta): biochemical pActivity 4.3
- SLC22A1 (solute carrier family 22 member 1): cellular pActivity 5.81
- CYP1A2 (cytochrome P450 family 1 subfamily A member 2): biochemical pActivity 4.8
- CHRM2 (cholinergic receptor muscarinic 2): biochemical pActivity 6.78
- HTR3A (5-hydroxytryptamine receptor 3A): biochemical pActivity 7.44
- ALDH1A1 (aldehyde dehydrogenase 1 family member A1): biochemical pActivity 4.4
- CHRM1 (cholinergic receptor muscarinic 1): biochemical pActivity 7.12
- PRCP (prolylcarboxypeptidase): biochemical pActivity 7.5
- SCN8A (sodium voltage-gated channel alpha subunit 8): inhibitor
- HTT (huntingtin): biochemical pActivity 4.45
- KDM4E (lysine demethylase 4E): biochemical pActivity 4.53
- HIF1A (hypoxia inducible factor 1 subunit alpha): biochemical pActivity 4.9
- NFO: biochemical pActivity 4.8
- SCN2A (sodium voltage-gated channel alpha subunit 2): inhibitor
- SCN4A (sodium voltage-gated channel alpha subunit 4): inhibitor
- CYP2D6 (cytochrome P450 family 2 subfamily D member 6 (gene/pseudogene)): biochemical pActivity 5.0
- OPRK1 (opioid receptor kappa 1): agonist

Compound: pentoxyverine
